GOBP_CELLULAR_RESPONSE_TO_PROSTAGLANDIN_STIMULUS
Mus musculus, MSigDB 2026.2.Mm, GO biological process

cellular response to prostaglandin stimulus

Exact source: GO:0071379

Members (22):
Sfrp1 Ptger2 Prkce Ccr7 Ptger4 Ptgdr Ptgfr Ptger3 Gnas P2ry4 P2ry6 Prkaa1 Akt1 Akap8 Tnfsf4 Adcy6 Acaca Ccl21a Prkaa2 Ankrd13c Ccl21b Ccl19
